retinoic acid binding
Rattus norvegicus, Gene Ontology annotations

Binding to retinoic acid, 3,7-dimethyl-9-(2,6,-trimethyl-1-cyclohexen-1-yl)-2,4,6,8-nonatetraenoic acid.

Identifier: GO:0001972
Parent terms: is a retinoid binding; is a monocarboxylic acid binding
Aspect: molecular function
Evidence codes: IBA biological aspect of ancestor; IDA direct assay; IEA electronic annotation; ISO sequence orthology; ISS sequence or structural similarity

Genes annotated directly (6):
- Igf2r (insulin-like growth factor 2 receptor): enables, IDA PMID:10470859
- Nr2f2 (nuclear receptor subfamily 2, group F, member 2): enables, ISS; IBA; IEA; ISO
- Lrat (lecithin retinol acyltransferase): enables, IDA PMID:8460936; IDA PMID:9244401
- Lcn12 (lipocalin 12): enables, IDA PMID:20692383
- Crabp2 (cellular retinoic acid binding protein 2): enables, IDA PMID:1967079; IBA; ISO
- Crabp1 (cellular retinoic acid binding protein 1): enables, IDA PMID:1967079; IBA

Genes annotated directly: enables, IEA; ISO (5):
Rara, Cyp2w1, Cyp26a1, Cyp26b1, Cyp26c1

Genes annotated directly: enables, ISO (6):
- Fabp5 (fatty acid binding protein 5)
- Rxra (retinoid X receptor alpha)
- Serpina5 (serpin family A member 5)
- Ugt1a1 (UDP glucuronosyltransferase family 1 member A1)
- Ugt1a2 (UDP glucuronosyltransferase 1 family, polypeptide A2)
- Ugt1a9 (UDP glucuronosyltransferase family 1 member A9)

Shown not to apply (4):
- Ugt1a5 (UDP glucuronosyltransferase family 1 member A5): enables, ISO
- Ugt2b7 (UDP glucuronosyltransferase family 2 member B7): enables, ISO
- Ugt1a6a (UDP glucuronosyltransferase family 1 member A6a): enables, ISO
- Ugt2b1 (UDP glucuronosyltransferase 2 family, polypeptide B1): enables, ISO
